hsa-miR-372
Homo sapiens, miRecords validated targets

Validated targets (8):
- ERBB4 (erb-b2 receptor tyrosine kinase 4): PMID 19885849
- KLF13 (KLF transcription factor 13): PMID 19229866
- LATS2 (large tumor suppressor kinase 2): PMID 16564011, 18155131
- MBNL2 (muscleblind like splicing regulator 2): PMID 19229866
- NR4A2 (nuclear receptor subfamily 4 group A member 2): PMID 19885849
- RECK (reversion inducing cysteine rich protein with kazal motifs): PMID 20154725
- TRPS1 (transcriptional repressor GATA binding 1): PMID 19229866
- VEGFA (vascular endothelial growth factor A): PMID 18320040
